# GO0007416 synapse assembly

Organism: Rattus norvegicus
Source: miEAA, miRWalk GO mature

microRNAs (3):
rno-miR-132-3p rno-miR-21-5p rno-miR-494-3p
